GO term: basophil differentiation
Species: Macaca mulatta
Database: Gene Ontology annotations
Description: The process in which a relatively unspecialized myeloid precursor cell acquires specialized features of a basophil cell.
Identifier: GO:0030221
Synonyms: basophil cell differentiation
Parent terms: is a granulocyte differentiation
Aspect: biological process
Evidence codes: IEA electronic annotation

Genes annotated directly (2):
- GATA1 (GATA binding protein 1): involved in, IEA
- TAL1 (TAL bHLH transcription factor 1, erythroid differentiation factor): involved in, IEA
